Organism: Mus musculus
Source: miEAA, KEGG mature

microRNAs (150):
mmu-miR-669g, mmu-miR-185-5p, mmu-miR-1896, mmu-miR-297b-5p, mmu-miR-1912-3p, mmu-miR-142a-3p, mmu-miR-149-5p, mmu-miR-204-5p, mmu-miR-883b-5p, mmu-miR-467f, mmu-miR-34b-5p, mmu-miR-26a-5p, mmu-miR-709, mmu-miR-3071-5p, mmu-miR-329-3p, mmu-miR-335-3p, mmu-miR-882, mmu-miR-148a-3p, mmu-miR-24-3p, mmu-miR-574-5p, mmu-miR-122-5p, mmu-miR-876-5p, mmu-miR-669m-3p, mmu-miR-665-3p, mmu-miR-466m-3p,
mmu-miR-146b-5p, mmu-miR-541-5p, mmu-miR-694, mmu-miR-5135, mmu-miR-190a-5p, mmu-miR-3085-3p, mmu-miR-466e-3p, mmu-miR-466a-5p, mmu-miR-134-5p, mmu-miR-467g, mmu-miR-466p-5p, mmu-miR-9-5p, mmu-miR-298-5p, mmu-miR-758-3p, mmu-miR-129-2-3p, mmu-miR-5113, mmu-miR-3100-3p, mmu-miR-362-3p, mmu-miR-216b-5p, mmu-miR-1198-5p, mmu-miR-466f-3p, mmu-miR-146a-3p, mmu-miR-669n, mmu-miR-30e-5p, mmu-miR-542-3p,
mmu-miR-466l-5p, mmu-miR-466k, mmu-miR-133a-3p, mmu-miR-27a-5p, mmu-miR-1195, mmu-miR-148b-3p, mmu-miR-124-3p, mmu-miR-7a-5p, mmu-miR-207, mmu-miR-466a-3p, mmu-miR-466e-5p, mmu-miR-3059-5p, mmu-miR-3082-5p, mmu-miR-181a-5p, mmu-miR-693-5p, mmu-miR-7b-5p, mmu-miR-182-5p, mmu-miR-203-3p, mmu-miR-1192, mmu-miR-301b-3p, mmu-miR-692, mmu-miR-199b-3p, mmu-miR-1199-5p, mmu-miR-425-5p, mmu-miR-297b-3p,
mmu-miR-10b-5p, mmu-miR-466d-5p, mmu-miR-717, mmu-miR-344d-3p, mmu-miR-669e-5p, mmu-miR-1943-5p, mmu-miR-760-5p, mmu-miR-153-3p, mmu-miR-741-3p, mmu-miR-466n-5p, mmu-miR-7a-2-3p, mmu-miR-339-5p, mmu-miR-466n-3p, mmu-miR-297c-5p, mmu-miR-495-3p, mmu-miR-19b-3p, mmu-miR-3064-5p, mmu-miR-3470a, mmu-miR-145a-5p, mmu-miR-759, mmu-miR-5125, mmu-let-7b-5p, mmu-miR-431-5p, mmu-miR-669f-3p, mmu-miR-3473a,
mmu-miR-129-1-3p, mmu-miR-466i-5p, mmu-miR-187-3p, mmu-miR-363-5p, mmu-miR-380-3p, mmu-miR-346-5p, mmu-miR-1187, mmu-miR-3089-5p, mmu-miR-10a-3p, mmu-miR-3098-3p, mmu-miR-199a-3p, mmu-miR-466o-3p, mmu-miR-3470b, mmu-miR-17-5p, mmu-miR-7a-1-3p, mmu-miR-466d-3p, mmu-miR-324-3p, mmu-miR-511-3p, mmu-miR-1a-3p, mmu-miR-3110-5p, mmu-miR-3097-3p, mmu-miR-5119, mmu-miR-3960, mmu-miR-1927, mmu-miR-410-3p,
mmu-miR-219a-5p, mmu-miR-451a, mmu-miR-146a-5p, mmu-miR-1933-5p, mmu-miR-136-5p, mmu-miR-155-5p, mmu-miR-340-5p, mmu-miR-362-5p, mmu-miR-15a-5p, mmu-miR-223-3p, mmu-miR-374c-5p, mmu-miR-504-5p, mmu-miR-378a-3p, mmu-miR-297a-5p, mmu-miR-216a-5p, mmu-miR-875-3p, mmu-miR-344e-3p, mmu-miR-3087-3p, mmu-miR-139-5p, mmu-miR-466i-3p, mmu-miR-152-3p, mmu-miR-592-5p, mmu-miR-10a-5p, mmu-miR-683, mmu-miR-3086-3p

microRNA set: Circadian entrainment
